GO term: negative regulation of DNA strand resection involved in replication fork processing
Species: Macaca mulatta
Database: Gene Ontology annotations
Description: Any process that stops, prevents, or reduces the frequency, rate or extent of DNA strand resection involved in replication fork processing.
Identifier: GO:0110027
Parent terms: is a regulation of DNA strand resection involved in replication fork processing; is a negative regulation of DNA-templated DNA replication
Regulates: negatively regulates DNA strand resection involved in replication fork processing
Aspect: biological process
Evidence codes: IEA electronic annotation

Genes annotated directly (1):
- DYNLL1 (dynein light chain LC8-type 1): involved in, IEA
